# GOBP_HYPEROSMOTIC_RESPONSE

Organism: Homo sapiens
Source: MSigDB 2026.2.Hs, GO biological process

hyperosmotic response

Members (25):
AKR1B1 AQP1 ARHGEF2 EFHD1 EPO ERRFI1 FBP1 FXYD2 ICOSLG LETM1 MICU1 NFAT5 NINJ1 OXSR1 RCSD1 SLC12A2 SLC25A23 SLC2A1 SST STK39 TLR3 WNK1 WNK3 XRCC6 YBX3

Exact source: GO:0006972
